Organism: Homo sapiens
Source: Harmonizome dataset HMDB Metabolites of Enzymes
Set type: metabolite
Association: protein-metabolite associations by manual literature curation
Measurement: association by literature curation

Genes (48):
B3GALT5 B3GAT1 B3GNT5 CD1A CD1B CD1C CD1D CD1E CPTP ENPP7 GBA2 GBGT1 GLTP GLTPD2 GM2A GPAA1 LBP NPC2 PIGA PIGB PIGC PIGF PIGG PIGH PIGK
PIGL PIGM PIGN PIGO PIGP PIGQ PIGS PIGT PIGU PIGV PIGW PIGX PIGY PIGZ PLCD3 PLEKHA8 PLEKHA8P1 PSAP SAMD8 SMPD1 SMPD2 SMPD3 SMPD4

Gene list: SM(d18:1/24:0)
Link: http://www.hmdb.ca/metabolites/HMDB11697
